Organism: Homo sapiens
Source: miEAA, GO Annotations indirect mature

microRNAs (8):
hsa-miR-30b-5p, hsa-miR-30c-5p, hsa-miR-30a-5p, hsa-miR-30d-5p, hsa-miR-155-5p, hsa-miR-92b-3p, hsa-miR-627-5p, hsa-miR-30e-5p

microRNA set: histone H3K9me/H3K9me2 demethylase activity (GO:0140683)
